Alcoholic Intoxication
Homo sapiens, Harmonizome dataset DisGeNET Gene-Disease Associations

Link: https://www.disgenet.org/browser/0/1/0/C0001969
Set type: disease
Association: gene-disease associations curated from genetic association studies
Measurement: genetic association by data aggregation from genome-wide association and other genetic association studies

Genes (52):
MFGE8, CHAT, BDNF, PER2, KCNMA1, RELA, ST6GAL1, OPRM1, NFKB1, CD40, EIF4A2, NCOA6, SOD2, PON1, ARHGEF7, HSPA4, BCHE, ADH1B, TP53, IL6, MTR, REN, NPSR1, ALDH1A1, ALDH2,
SERPINE1, GRM5, MPO, AKR1A1, CXCL8, DRD4, CAT, PPARG, DRD2, FYN, SLC6A4, GRIK1, COX8A, NR3C1, NR3C2, GINS2, CD19, ADH1C, NPS, ASCC1, IGF1, TLR4, MTHFR, LBP, GABRA2,
GABRA1, IL18
